Pdp1
Mus musculus, miEAA, NPInter mature

microRNAs (9):
- mmu-miR-200c-3p
- mmu-miR-127-3p
- mmu-miR-153-3p
- mmu-miR-222-3p
- mmu-miR-22-3p
- mmu-miR-429-3p
- mmu-miR-221-3p
- mmu-miR-21a-3p
- mmu-miR-200b-3p
